Organism: Homo sapiens
Source: Enrichr library Rummagene transcription factors
Set type: gene sets mined from supplementary tables of open-access papers
Resource: https://rummagene.com/

Genes (27):
- SPOUT1 (SPOUT domain containing methyltransferase 1)
- DST (dystonin)
- GOLGA3 (golgin A3)
- SNAP29 (synaptosome associated protein 29)
- ZNF638 (zinc finger protein 638)
- GOT2 (glutamic-oxaloacetic transaminase 2)
- PLCG1 (phospholipase C gamma 1)
- GJB3 (gap junction protein beta 3)
- ILRUN (inflammation and lipid regulator with UBA-like and NBR1-like domains)
- INTS5 (integrator complex subunit 5)
- EEF1AKMT3 (EEF1A lysine methyltransferase 3)
- CERT1 (ceramide transporter 1)
- OBSCN (obscurin, cytoskeletal calmodulin and titin-interacting RhoGEF)
- PRIMA1 (proline rich membrane anchor 1)
- FKBP4 (FKBP prolyl isomerase 4)
- PALS1 (protein associated with LIN7 1, MAGUK p55 family member)
- ZNF251 (zinc finger protein 251)
- SLC16A11 (solute carrier family 16 member 11)
- PRRC2B (proline rich coiled-coil 2B)
- KIDINS220 (kinase D interacting substrate 220)
- PCDHB14 (protocadherin beta 14)
- TCEAL3 (transcription elongation factor A like 3)
- DAB1 (DAB adaptor protein 1)
- PEAR1 (platelet endothelial aggregation receptor 1)
- TCEAL5 (transcription elongation factor A like 5)
- NEK8 (NIMA related kinase 8)
- SEC63 (SEC63 protein translocation regulator)

Gene list: PMC3253802-pone.0029922.s001.pdf-107-FKHL18 FOXS1
Study: PMC3253802
